Organism: Homo sapiens
Source: ChEA3 tissue library, ovary
Content: genes co-expressed with the factor in samples of this tissue

Co-expressed genes (300):
PSMD8, HOXA3, ATP5PF, ETFRF1, SERTAD3, MGST2, PDYN, HOXA2, LACTB2, NOAZFP, PSMC4, PKM, DYNLRB1, TFPT, NBDY, RP4-765C7.2, BEX4, KRT19P1, RP11-61N20.3, HOXA5, RPL36A-HNRNPH2, FABP3, RPS4XP18, SPINT2, SELENOV,
PEX2, SAMD4B, RP11-438P9.1, TNNI3, UBE2V1, ECH1, POP4, MED29, TRAM1, COX10, IFT57, AC104534.3, SUMO1P3, TSHR, RP11-1012A1.4, ALG8, HSP90AA6P, KCTD21, FOXD3, MAPK1IP1L, RPS16, NDUFC1, RPL12P38, AP000361.2, RPS17P1,
BEX3, CA2, YIF1B, RP11-483E23.4, EXOSC3P1, RUVBL1, TIMM50, RFPL4AP6, FBL, RAE1, BPIFA2, THRSP, TECR, FAM162A, TMC4, CAMTA1, CLDN6, SCGB1C1, RTRAF, NDUFB10, MBOAT7, RLN2, RP11-81M19.3, TAF2, C19orf33,
PARK7, EID2, AKIRIN2, MAGED1, NDUFA3, RPL36AP40, DYRK1B, SNW1, CST5, STK24P1, PLD3, NDUFC2, MDK, TM7SF2, PSME2P2, ZDHHC4, SPA17P1, DLL3, CTSV, PKMP4, KPNA1, AC024592.12, PRDX5, GMPR2, RP11-692N5.2,
LAP3P2, H3P6, CDKN3, MIS18A, KRT8, LNX1, RPS3, RPL22P18, COQ9, UPK1B, RHEBP2, EIF4HP1, SCML2P1, RP11-83M16.3, CLNS1A, RPS16P8, THAP12P1, UBE2NL, RP11-288E14.2, PDZD11, RP11-169K16.8, SCOC, YWHABP2, TOMM5, ATP5PO,
ARL3, RWDD2B, TRIM29, DNAJC11, RNF181, RFPL1, RP11-215P8.1, TSEN34, ERG28, CCDC51, CFAP298, ST7, CTD-2313D3.1, PAK4, CCNE1, UQCRFS1P1, SLC2A9, CRIP1, FKBP2, RPS2P5, FXYD4, AP000580.1, DYNLT1, SNRPC, PIERCE1,
B3GALT1, SNRPD3, DHRS7B, RP11-388B24.4, DMRTA1, RP11-715J22.1, RP11-672L10.5, HS3ST6, CRIP2, RAB8A, CIAO2B, RP11-395L14.17, CDKN2A, RPSAP31, LAMTOR2, RP13-77O11.8, SSX15P, PIN4, TIMMDC1, FAM32A, RP11-716A19.3, MRPS6, PRPF31, RBM4, WSCD2,
DSCR4, KCNE2, ARL4D, UBA52P6, SNAPC5, TFG, PLAAT2, NSMCE2, GTPBP8, PDLIM1, CCNP, GAPDHP37, GNG2, PSME2, RNF208, TRIB1, S100A10, SUPT5H, KIAA0040, TRHDE, ARPC1A, BEX2, RP11-104D3.2, RTF2, EPHA3,
MAL, EEF1A1P34, HPRT1P2, SRP54, CLGN, CALB1, SUMO3, SERTAD1, ATP5MF, PSMC1P1, DHDDS, NGDN, PSME1, RAB7A, FAM86C2P, PUM3, FIBP, RP11-288G3.3, CFAP77, NUTF2P7, DPM1, EDAR, ARG2, CUEDC2, RP11-458F8.3,
ALKBH1, CACNG4, RP11-474G23.1, RP11-313E4.1, ZNF331, AHSA1, MAGEA9, RP11-529A4.7, CH17-478G19.2, MRPS12, RP11-429H5.1, MRPL39, SERP2, CFL1P4, SDHAF3, B3GNT7, SRP14, COPS3, MTND2P31, RPLP0P11, SNRPCP2, AC008984.6, ATP5MJ, GALK2, CNOT3,
APOBEC3A, HNRNPH1P3, SMU1, AC009963.5, CTB-102L5.4, DNAJC4, CTC-512J14.7, AC114755.4, PTTG1, ATP5F1BP1, RP11-226L15.1, EIF3M, RP11-958J22.2, DLX4, RP11-64K7.1, CABLES2, RP11-529A4.12, HMGN2P4, RPL34P31, COPS2, RP11-30K9.7, RPSAP11, RPL11, NAA15, RPL7P5,
APEX1, RP11-85G20.2, CCNK, COX17, RP1-95L4.4, ATP6V1F, MARCKSL1, EAPP, AC104076.2, RPL7AP26, EEF1A1P7, HNRNPA1P56, RP11-329A14.2, TRBV13, KRT19, COX7A1, RPL36AP43, SMIM1, SMPDL3B, RBP7, BANK1, RPL36AL, HMGA1P8, RP11-468E2.1, MRPL20

Transcription factor: HOXA4 (homeobox A4)
